Organism: Homo sapiens
Source: Gene Ontology annotations
Aspect: biological process
Evidence codes: IBA biological aspect of ancestor; IDA direct assay; IEA electronic annotation; IGI genetic interaction; ISS sequence or structural similarity

Genes annotated directly (5):
- SLC16A10 (solute carrier family 16 member 10): involved in, IEA
- SLC3A2 (solute carrier family 3 member 2): involved in, IDA PMID:10574970; IDA PMID:11557028; IDA PMID:11564694; IGI with SLC7A5 (has target start location external side of plasma membrane; has target end location cytoplasmic side of plasma membrane) PMID:15589117; 3 more
- SLC43A2 (solute carrier family 43 member 2): involved in, IDA PMID:30379325; ISS; IEA
- SLC7A5 (solute carrier family 7 member 5): involved in, IDA PMID:10049700; IDA PMID:10574970; IDA PMID:11557028; IDA PMID:11564694; 2 more
- SLCO3A1 (solute carrier organic anion transporter family member 3A1): involved in, IDA PMID:39206635

GO term: phenylalanine transport
The directed movement of phenylalanine, 2-amino-3-phenylpropanoic acid, into, out of or within a cell, or between cells, by means of some agent such as a transporter or pore.
Identifier: GO:0015823
Parent terms: is a carboxylic acid transport; is a nitrogen compound transport
